Organism: Homo sapiens
Source: Alliance of Genome Resources disease annotations
Evidence codes: IAGP association of genotype and phenotype; IEA electronic annotation

Associated genes (1):
- CHST14 (carbohydrate sulfotransferase 14): implicated via orthology, IEA based on Chst14 (Mmu) | implicated, IAGP PMID:20004762; IAGP PMID:26373698; IAGP

Disease: Ehlers-Danlos syndrome musculocontractural type 1
An Ehlers-Danlos syndrome that is characterized by distinctive craniofacial dysmorphism, congenital contractures of thumbs and fingers, clubfeet, severe kyphoscoliosis, muscular hypotonia, hyperextensible thin skin with easy bruisability and atrophic scarring, wrinkled palms, joint hypermobility, and ocular involvement and that has material basis in homozygous or compound heterozygous mutation in the CHST14 gene on chromosome 15q14.
Identifier: DOID:0080736
Synonyms: adducted thumb, clubfoot, and progressive joint and skin laxity syndrome; adducted thumb-clubfoot syndrome; adducted thumbs Dundar type; ATCS; CHST14-RELATED CONDITION; CHST14-RELATED DISORDERS
Parent terms: is a autosomal recessive disease; is a Ehlers-Danlos syndrome
